Organism: Rattus norvegicus
Source: Alliance of Genome Resources disease annotations
Evidence codes: IEA electronic annotation

Associated genes (1):
- Cacnb2 (calcium voltage-gated channel auxiliary subunit beta 2): implicated via orthology, IEA based on CACNB2 (Hsa)

Disease: Brugada syndrome 4
A Brugada syndrome that has material basis in heterozygous mutation in the gene encoding the beta-2 subunit of the voltage-dependent L-type calcium channel (CACNB2) on chromosome 10p12.
Identifier: DOID:0110221
Synonyms: BRGDA4; CACNB2-RELATED CONDITION
Parent terms: is a Brugada syndrome
